glutaminyl-tRNA aminoacylation
Danio rerio, Gene Ontology annotations

The process of coupling glutamine to glutaminyl-tRNA, catalyzed by glutaminyl-tRNA synthetase. The glutaminyl-tRNA synthetase is a class-I synthetase. The activated amino acid is transferred to the 2'-OH group of a glutamine-accetping tRNA. The 2'-O-aminoacyl-tRNA will ultimately migrate to the 3' position via transesterification.

Identifier: GO:0006425
Parent terms: is a tRNA aminoacylation for protein translation
Aspect: biological process
Evidence codes: IEA electronic annotation

Genes annotated directly (1):
- qars1 (glutaminyl-tRNA synthetase 1): involved in, IEA
